Kinase: MTOR (mechanistic target of rapamycin kinase)
Species: Homo sapiens
Database: KEA3, PIPs library
Content: binding partners predicted by PIPs

Interacting proteins (8):
- CDK7 (cyclin dependent kinase 7)
- F10 (coagulation factor X)
- F2 (coagulation factor II, thrombin)
- PRKCE (protein kinase C epsilon)
- SERPIND1 (serpin family D member 1)
- SGK1 (serum/glucocorticoid regulated kinase 1)
- SGK2 (serum/glucocorticoid regulated kinase 2)
- SGK3 (serum/glucocorticoid regulated kinase family member 3)
